Organism: Xenopus laevis
Source: Alliance of Genome Resources disease annotations
Evidence codes: IEA electronic annotation

Associated genes (2):
- zc3h14.L (zinc finger CCCH-type containing 14 L homeolog): implicated via orthology, IEA based on ZC3H14 (Hsa)
- zc3h14.S (zinc finger CCCH-type containing 14 S homeolog): implicated via orthology, IEA based on ZC3H14 (Hsa)

Disease: autosomal recessive intellectual developmental disorder 56
An autosomal recessive intellectual developmental disorder that has material basis in homozygous mutation in the ZC3H14 gene on chromosome 14q31.
Identifier: DOID:0081217
Synonyms: INTELLECTUAL DISABILITY, AUTOSOMAL RECESSIVE 56; Mental Retardation, Autosomal Recessive 56; MRT56; ZC3H14-RELATED CONDITION
Parent terms: is a autosomal recessive intellectual developmental disorder
